Gene list: regulation of fibroblast migration
Species: Homo sapiens
Database: Harmonizome dataset GO Biological Process Annotations 2025
Description: Any process that modulates the rate, frequency or extent of fibroblast cell migration. Fibroblast cell migration is accomplished by extension and retraction of a pseudopodium. (Gene Ontology, GO_0010762)
Link: http://amigo.geneontology.org/amigo/term/GO:0010762
Set type: biological process
Association: gene-biological process associations from curated gene annotations
Measurement: association by literature curation

Genes (21):
APPL1, APPL2, ARHGEF7, CLN3, CORO1C, DDR2, DDX18, DMTN, FGF13, GNA12, HYAL2, ITGB1, ITGB1BP1, MACIR, PRKCE, PRR5L, PTK2, RFFL, RNASE1, TGFB1, THBS1
